Organism: Xenopus laevis
Source: Gene Ontology annotations
Aspect: molecular function
Evidence codes: IEA electronic annotation

Genes annotated directly: enables, IEA (5):
hs3st1.L, hs3st1.S, hs3st1l.L, hs3st1l.S, hs3st5.L

GO term: [heparan sulfate]-glucosamine 3-sulfotransferase activity
Catalysis of the reaction: alpha-D-glucosaminyl-[heparan sulfate](n) + 3'-phosphoadenylyl sulfate = 3-sulfo-alpha-D-glucosaminyl-[heparan sulfate](n) + adenosine 3',5'-bisphosphate + H+.
Identifier: GO:0008467
Parent terms: is a heparan sulfate sulfotransferase activity
